Gene list: Abnormal Lung Epithelium Morphology MP:0006382
Species: Mus musculus
Database: Enrichr library MGI Mammalian Phenotype Level 4 2024
Set type: genes associated with a phenotype
Resource: http://www.informatics.jax.org/

Genes (18):
Adam17, Celsr1, Clca1, Crb3, Dhcr7, Fras1, Fstl1, Grem1, Hpse, Lmo7, Neurod1, Nkx2-1, Nubp1, Phip, Runx3, Tab1, Tcf21, Vangl2
